Organism: Homo sapiens
Source: miEAA, miRTarBase mature

microRNAs (16):
hsa-miR-1245b-3p hsa-miR-1272 hsa-miR-3192-3p hsa-miR-342-5p hsa-miR-4463 hsa-miR-4502 hsa-miR-4651 hsa-miR-4664-5p hsa-miR-4762-3p hsa-miR-4778-5p hsa-miR-608 hsa-miR-6737-5p hsa-miR-6747-5p hsa-miR-6812-5p hsa-miR-6819-5p hsa-miR-7155-5p

microRNA set: UQCRH
